# AC009336.24

Organism: Homo sapiens
Source: miEAA, NPInter mature

microRNAs (2):
- hsa-miR-100-5p
- hsa-miR-106a-3p
